# Jazf1

Organism: Mus musculus
Source: miEAA, miRTarBase mature

microRNAs (5):
mmu-miR-377-3p, mmu-miR-1194, mmu-miR-136-5p, mmu-miR-324-3p, mmu-miR-1955-3p
